# microtubule associated complex

Organism: Rattus norvegicus
Source: Gene Ontology annotations
Aspect: cellular component
Evidence codes: IBA biological aspect of ancestor; IDA direct assay; IEA electronic annotation; ISO sequence orthology; ISS sequence or structural similarity; TAS traceable author statement

Any multimeric complex connected to a microtubule.

Genes annotated directly (13):
- Dctn1 (dynactin subunit 1): part of, IBA; ISO
- Dynll1 (dynein light chain LC8-type 1): part of, IEA
- Dynll2 (dynein light chain LC8-type 2): part of, IEA
- Kif1c (kinesin family member 1C): part of, TAS PMID:9427518
- Kif4a (kinesin family member 4A): part of, IBA
- Lrp8 (LDL receptor related protein 8): part of, IDA PMID:11238452
- Map1a (microtubule-associated protein 1A): part of, IDA PMID:11896150; IDA PMID:7908909; IBA
- Map1b (microtubule-associated protein 1B): part of, IDA PMID:11896150; IDA PMID:7908909; IBA
- Map1lc3b (microtubule-associated protein 1 light chain 3 beta): part of, IDA PMID:7908909
- Map1s (microtubule-associated protein 1S): part of, IBA
- Mefv (MEFV innate immunity regulator, pyrin): part of, ISS; ISO
- Pafah1b1 (platelet-activating factor acetylhydrolase 1b, regulatory subunit 1): part of, IBA; IEA; ISO
- Shtn1 (shootin 1): part of, ISS; ISO

Genes annotated directly: part of, IEA; ISO (4):
Fntb Rp1 Sptbn5 Trim54

Genes annotated directly: part of, ISO (6):
Gabarap, Ndel1, Ttbk1, Hdac6, Fnta, Dctn3

Further genes annotated to more specific terms (112):
Actb, Actr10, Actr1a, Aurka, Aurkb, Aurkc, Birc5, Borcs5, Capza1, Capzb, Cdca8, Cfap70, Dctn2, Dctn3l1, Dctn4, Dctn5, Dctn6, Disc1, Dnaaf19, Dnah1, Dnah10, Dnah11, Dnah12, Dnah14, Dnah17,
Dnah2, Dnah3, Dnah5, Dnah6, Dnah7, Dnah8, Dnah9, Dnai1, Dnai2, Dnai3, Dnai4, Dnai7, Dnal4, Dnhd1, Drc1, Drc2, Dync1h1, Dync1i1, Dync1i2, Dync1li1, Dync1li2, Dync2h1, Dync2i1, Dync2i2, Dync2li1,
Dynlrb1, Dynlrb2, Dynlt1, Dynlt2, Dynlt2b, Dynlt3, Dynlt4, Dynlt5, Haus1, Haus2, Haus3, Haus4, Haus5, Haus6, Haus7, Haus8, Incenp, Katna1, Katnal1, Katnb1, Katnbl1, Kif12, Kif14, Kif15, Kif17,
Kif18a, Kif18b, Kif19, Kif1a, Kif1b, Kif20b, Kif21a, Kif21b, Kif22, Kif23, Kif27, Kif28, Kif2a, Kif2b, Kif2c, Kif3a, Kif3b, Kif3c, Kif5a, Kif5b, Kif6, Kifap3, Kifc1, Kifc2, Kifc3,
Klc1, Klc2, Klc3, Klc4, Nde1, Nme8, Nudcd3, Odad1, Poln, Snx4, Tpr, Ywhae

Identifier: GO:0005875
Parent terms: is a protein-containing complex; part of microtubule cytoskeleton
Child terms with annotated genes: dynactin complex (12); kinesin complex (40); katanin complex (4); dynein complex (51); chromosome passenger complex (6); HAUS complex (9)
